Set: arhgap4
Organism: Homo sapiens
Source: Harmonizome dataset GeneRIF Biological Term Annotations
Set type: biological term
Association: gene-biological term associations from literature-supported statements describing functions of genes
Measurement: association by literature curation
Rho GTPase activating protein 4. This gene encodes a member of the rhoGAP family of proteins which play a role in the regulation of small GTP-binding proteins belonging to the RAS superfamily. The protein encoded by the orthologous gene in rat is localized to the Golgi complex and can redistribute to microtubules. The rat protein stimulates the activity of some Rho GTPases in vitro. Genomic deletions of this gene and a neighboring gene have been found in patients with nephrogenic diabetes insipidus. Multiple transcript variants encoding different isoforms have been found for this gene. [provided by RefSeq, Sep 2009] (NCBI Entrez Gene Database, 393)

Genes (4):
SRGAP1, AVPR2, ARHGAP4, SRGAP3
